microRNA set: Lrp4
Species: Mus musculus
Database: miEAA, miRTarBase mature

microRNAs (4):
- mmu-miR-713
- mmu-miR-3089-5p
- mmu-miR-1195
- mmu-miR-546
